Organism: Homo sapiens
Source: Enrichr library Orphanet Augmented 2021
Set type: genes associated with a disease
Resource: http://www.orphadata.org/

Genes (101):
- ABL2 (ABL proto-oncogene 2, non-receptor tyrosine kinase)
- AFF4 (ALF transcription elongation factor 4)
- AKAP11 (A-kinase anchoring protein 11)
- ALMS1 (ALMS1 centrosome and basal body associated protein)
- ALS2 (alsin Rho guanine nucleotide exchange factor ALS2)
- ANKIB1 (ankyrin repeat and IBR domain containing 1)
- ANKRD17 (ankyrin repeat domain 17)
- AP1G1 (adaptor related protein complex 1 subunit gamma 1)
- ARFGEF2 (ARF guanine nucleotide exchange factor 2)
- ARHGAP12 (Rho GTPase activating protein 12)
- ARHGAP21 (Rho GTPase activating protein 21)
- ARHGAP5 (Rho GTPase activating protein 5)
- ARHGEF12 (Rho guanine nucleotide exchange factor 12)
- ARIH1 (ariadne RBR E3 ubiquitin protein ligase 1)
- ASH1L (ASH1 like histone lysine methyltransferase)
- ATG2B (autophagy related 2B)
- ATP13A3 (ATPase 13A3)
- BDP1 (BDP1 general transcription factor IIIB subunit)
- BLTP1 (bridge-like lipid transfer protein family member 1)
- BMPR2 (bone morphogenetic protein receptor type 2)
- BTBD7 (BTB domain containing 7)
- C5orf24 (chromosome 5 open reading frame 24)
- CAMSAP2 (calmodulin regulated spectrin associated protein family member 2)
- CHD6 (chromodomain helicase DNA binding protein 6)
- CHD9 (chromodomain helicase DNA binding protein 9)
- CLASP1 (cytoplasmic linker associated protein 1)
- CLOCK (clock circadian regulator)
- CLTC (clathrin heavy chain)
- CPLANE1 (ciliogenesis and planar polarity effector complex subunit 1)
- DMXL1 (Dmx like 1)
- DOCK7 (dedicator of cytokinesis 7)
- DYNC1H1 (dynein cytoplasmic 1 heavy chain 1)
- DYNC1LI2 (dynein cytoplasmic 1 light intermediate chain 2)
- DYNC2H1 (dynein cytoplasmic 2 heavy chain 1)
- EEA1 (early endosome antigen 1)
- ERC1 (ELKS/RAB6-interacting/CAST family member 1)
- FER (FER tyrosine kinase)
- FNDC3A (fibronectin type III domain containing 3A)
- FRS2 (fibroblast growth factor receptor substrate 2)
- GOLGA4 (golgin A4)
- GOLGB1 (golgin B1)
- HECTD1 (HECT domain E3 ubiquitin protein ligase 1)
- HECTD2 (HECT domain E3 ubiquitin protein ligase 2)
- HUWE1 (HECT, UBA and WWE domain containing E3 ubiquitin protein ligase 1)
- ICE1 (interactor of little elongation complex ELL subunit 1)
- ITGAV (integrin subunit alpha V)
- KIDINS220 (kinase D interacting substrate 220)
- KIF1B (kinesin family member 1B)
- KIF5B (kinesin family member 5B)
- KTN1 (kinectin 1)
- MACF1 (microtubule actin crosslinking factor 1)
- MAP4K3 (mitogen-activated protein kinase kinase kinase kinase 3)
- MAP4K5 (mitogen-activated protein kinase kinase kinase kinase 5)
- MED13 (mediator complex subunit 13)
- MIB1 (MIB E3 ubiquitin protein ligase 1)
- MON2 (MON2 regulator of endosome-to-Golgi trafficking)
- MYO9A (myosin IXA)
- NF1 (neurofibromin 1)
- NUFIP2 (nuclear FMR1 interacting protein 2)
- PALS1 (protein associated with LIN7 1, MAGUK p55 family member)
- PANK3 (pantothenate kinase 3)
- PIK3C2A (phosphatidylinositol-4-phosphate 3-kinase catalytic subunit type 2 alpha)
- PKN2 (protein kinase N2)
- PTAR1 (protein prenyltransferase alpha subunit repeat containing 1)
- PUM1 (pumilio RNA binding family member 1)
- QSER1 (glutamine and serine rich 1)
- RABGAP1 (RAB GTPase activating protein 1)
- RALGAPA1 (Ral GTPase activating protein catalytic subunit alpha 1)
- RALGAPB (Ral GTPase activating protein non-catalytic subunit beta)
- RANBP2 (RAN binding protein 2)
- RAPH1 (Ras association (RalGDS/AF-6) and pleckstrin homology domains 1)
- RC3H2 (ring finger and CCCH-type domains 2)
- RLIM (ring finger protein, LIM domain interacting)
- SBF2 (SET binding factor 2)
- SCAF8 (SR-related CTD associated factor 8)
- SEC24A (SEC24 homolog A, COPII component)
- SEC24B (SEC24 homolog B, COPII component)
- SECISBP2L (SECIS binding protein 2 like)
- SKIC3 (SKI3 subunit of superkiller complex)
- SMG1 (SMG1 nonsense mediated mRNA decay associated PI3K related kinase)
- SNX13 (sorting nexin 13)
- SPAG9 (sperm associated antigen 9)
- SUCO (SUN domain containing ossification factor)
- TAOK1 (TAO kinase 1)
- TASOR2 (transcription activation suppressor family member 2)
- TNKS (tankyrase)
- TNPO1 (transportin 1)
- TNRC6A (trinucleotide repeat containing adaptor 6A)
- TP53BP1 (tumor protein p53 binding protein 1)
- TRIO (trio Rho guanine nucleotide exchange factor)
- TRIP12 (thyroid hormone receptor interactor 12)
- TTC3 (tetratricopeptide repeat domain 3)
- UBR1 (ubiquitin protein ligase E3 component n-recognin 1)
- UBR3 (ubiquitin protein ligase E3 component n-recognin 3)
- UBR5 (ubiquitin protein ligase E3 component n-recognin 5)
- USP34 (ubiquitin specific peptidase 34)
- USP9X (ubiquitin specific peptidase 9 X-linked)
- ZBED6 (zinc finger BED-type containing 6)
- ZBTB41 (zinc finger and BTB domain containing 41)
- ZFYVE16 (zinc finger FYVE-type containing 16)
- ZMYM4 (zinc finger MYM-type containing 4)

Gene set: Cognitive impairment-coarse facies-heart defects-obesity-pulmonary involvement-short stature-skeletal dysplasia syndrome ORPHA:444077
